Enclomiphene
Homo sapiens, DSigDB

Evidence: PubChem bioassay activity

Targets (11):
- APAF1 (apoptotic peptidase activating factor 1)
- ATXN2 (ataxin 2): Potency 17.7828 uM
- GLP1R (glucagon like peptide 1 receptor): Potency 11.2202 uM
- KCNQ1 (potassium voltage-gated channel subfamily Q member 1)
- MAP4K2 (mitogen-activated protein kinase kinase kinase kinase 2)
- MDM2 (MDM2 proto-oncogene)
- MDM4 (MDM4 regulator of p53)
- MLLT3 (MLLT3 super elongation complex subunit): AC50_uM 0.529 uM
- TDP1 (tyrosyl-DNA phosphodiesterase 1): Potency 23.1093 uM
- TRHR (thyrotropin releasing hormone receptor)
- UBE2N (ubiquitin conjugating enzyme E2 N)
